lytic vacuole
Homo sapiens, Harmonizome dataset COMPARTMENTS Curated Protein Localization Evidence Scores

A vacuole that is maintained at an acidic pH and which contains degradative enzymes, including a wide variety of acid hydrolases. (Gene Ontology, GO_0000323)

Set type: cellular component
Association: protein-cellular component associations by integrating evidence from manual literature curation
Measurement: association by literature curation

Genes (455):
RDH14, HEXA, HEXB, VAMP7, VAMP8, NAGA, SNAP23, LITAF, NEU4, NEU1, ARSB, ARSA, PPT2, SFTPD, ARSG, SLC26A11, C9orf72, TNFAIP3, DNASE2, GPLD1, TMEM63A, SLC30A2, HLA-DPB1, SCARB1, VPS18,
VPS11, HYAL3, HYAL2, HYAL1, UNC13D, RPTOR, RAB14, SCARB2, SQSTM1, DRAM1, DRAM2, AP3D1, SLC15A3, MARCHF1, MARCHF3, TMEM175, MARCHF9, MARCHF8, GAA, GBA1, CLN5, ABCA2, TPP1, SPACA3, SPPL2A,
SPPL2B, SPHK2, HLA-DPA1, CLCN7, CLCN6, MEAK7, FLOT1, CLN3, RAB7A, ANPEP, GGH, PGAP6, PRCP, NAGLU, MANBA, GALC, CLCN5, MPO, STX7, UVRAG, MCOLN1, CD63, CD68, KCNE2, KCNE1,
SPNS1, RAB2A, STX3, NAPG, ZFYVE26, TPCN2, HLA-DRB3, HLA-DRB1, HLA-DRB4, HLA-DRB5, GNAQ, SLC44A2, IDUA, CD74, CYB561A3, BCL10, TMEM9, EGF, SLC11A2, IDS, CP, AP3B1, STARD3, TRIP10, TLR3,
PI4K2A, ACP5, ACP2, GLA, ACP3, HLA-DRA, PRSS16, DEPDC5, STXBP2, NSF, FASLG, AP5M1, MIOS, VASN, ABCC10, SLC2A8, DPP4, TMEM106B, VPS16, GM2A, HPS4, TMEM192, MFSD8, ARL8B, ARL8A,
ATP6V1G1, LAMTOR4, LAMTOR5, LAMTOR1, LAMTOR2, VPS33B, VPS33A, HPSE, ANXA11, CD164, AP5S1, MYL11, FNBP1, MYO7A, NAPSA, ATP6V1D, ATP6V1A, ATP6V1H, ENPP1, ATP11A, ATP11C, PCYOX1, ADA, CD1D, CD1E,
CD1B, ENPEP, FUCA1, RAB9A, IFITM3, RNF13, SRC, RMC1, TMEM97, GNAI3, GNAI1, RRAGD, RRAGA, RRAGC, RRAGB, GUSB, RILP, LIPA, DNAJC5, RNF152, ATP6V1B2, NCSTN, AHNAK, VPS41, VPS4B,
ATP13A2, CTBS, AGA, GNB2, TMEM165, TYR, WDR11, CXCR4, CXCR2, AP3M1, DNAJC13, WDR48, WDR41, ITM2C, TCIRG1, MFSD12, SLC12A4, SLC29A3, ATP6V1E1, SLC35F6, HGSNAT, CALCRL, SLC17A5, STK11IP, ECE1,
SMPD1, GLB1, ANKFY1, PPT1, SPG11, ATP6V0A2, ATP6V0A4, LDLR, PCSK9, GNA11, GPR143, RNASET2, TMBIM1, TECPR1, STARD3NL, GNS, CTSS, CTSZ, CTSF, CTSD, CTSC, CTSB, CTSA, CTSO, CTSL,
CTSK, OCA2, CTSH, PLD1, TPCN1, ABCB9, RAB5C, RAB27A, HCK, VTI1B, P2RX4, COL6A1, GALNS, GDAP2, HLA-DQA1, CHIT1, IFI30, HLA-DOB, HLA-DOA, LRP2, UBA52, ATP6V1C2, FYCO1, NPC1, HLA-DQB3,
LNPEP, LAMP1, SGSH, SLC36A1, SIDT2, LAMP2, ATP6V1C1, GNB1, LAMP3, ATP6V0C, MAN2B1, HLA-DQB1, ASAH1, HLA-DMA, PDGFRB, AZU1, CTNS, GNB4, ATP6V0D1, VPS39, VPS35, MTOR, TMEM59, M6PR, SLC66A1,
GLMP, RAMP2, LRRK2, ARRB1, PLA2G15, HLA-DQA2, GPC6, DAB2, ANKRD27, KCNQ1, GPC5, VCAN, ACAN, TOM1L1, RAMP3, OSBPL1A, HPS1, ANXA6, CTSV, AP1B1, DEFA1B, USP4, PIK3CG, USP6, BGN,
TCN2, BLOC1S1, AP2M1, CRHBP, NCAN, DEFA3, SDC4, VMA21, PLEKHF1, LAPTM5, DCN, SDC3, SDC2, SDC1, USP5, ANXA2, CD34, DEFA1, PIK3CD, TXNDC5, TMEM79, TRIM23, OGN, VAMP4, NPC2,
LUM, HLA-DMB, FMOD, SRGN, AP1S2, KERA, DAGLB, PSAP, AGRN, PRF1, CSPG4, GC, AP1G1, AP1S1, STS, TIAL1, CPQ, CUBN, CSPG5, UNC93B1, CBLIF, ADRB2, AP1S3, HLA-DQB2, LGMN,
HSPG2, NCF2, NCF1, NCF4, CHID1, BCAN, RAB12, OMD, TLR9, TLR8, TLR7, PRELP, GPC4, ADAM8, NCF1C, S100A13, SLC15A4, OSTM1, AP1M2, AP1M1, GPC1, GPC2, MYO6, GPC3, SNCA,
MLC1, LMBRD1, NAAA, DNASE2B, CCZ1, HAP1, SLC7A14, DPP7, PNPLA7, TSPAN1, SLC48A1, PIP4P2, RNASE2, AKR1B10, IGF2R, PLBD1, PLBD2, ZNRF2, CCZ1B, ZNRF1, GIMAP5, ANK3, ABCA5, MMD, TMEM74,
PLA2G4E, PLA2G4F, TM9SF1, DOC2A, NBR1, PIP4P1, PRDX6, GPR137B, FUCA2, RUBCN, ARSD, IL4I1, VMA22, SIAE, LRBA, KIT, EVA1A, PEBP4, SORT1, ELAPOR1, SLC11A1, MARCHF2, PSEN2, SLC49A4, SNX16,
PSEN1, EPDR1, PLA2G3, VPS36, MAN2B2, GOT1, HRG, GABARAP, LAT, LAT2, STX8, CPLX2, PAX2, ADORA3, AQP2, PSAPL1, PON2, GJA1, BTK, YWHAZ, CST3, ASS1, SFTPB, SYT7, FGFR3,
RNF19B, CAT, RASGRP1, NPPA, LYN
